# histone chaperone activity

Organism: Caenorhabditis elegans
Source: Gene Ontology annotations
Aspect: molecular function
Evidence codes: IBA biological aspect of ancestor

Binding to and carrying a histone or a histone complex to unload or deposit it as a nucleosome. The histone can be newly synthesized or result from nucleosome disassembly (either spontaneously, or by a histone chaperone).

Genes annotated directly (1):
- vps-72 (Vacuolar protein sorting-associated protein 72 homolog): enables, IBA

Further genes annotated to more specific terms (2):
chaf-1, spt-16

Identifier: GO:0140713
Synonyms: histone carrier activity
Parent terms: is a protein carrier activity
Child terms with annotated genes: H3-H4 histone complex chaperone activity (1); H2A-H2B histone complex chaperone activity (1)
